TG(22:2(13Z,16Z)/20:1(11Z)/22:2(13Z,16Z))
Homo sapiens, Harmonizome dataset HMDB Metabolites of Enzymes

Link: http://www.hmdb.ca/metabolites/HMDB54451
Set type: metabolite
Association: protein-metabolite associations by manual literature curation
Measurement: association by literature curation

Genes (34):
- APOA1 (apolipoprotein A1)
- APOA4 (apolipoprotein A4)
- APOA5 (apolipoprotein A5)
- APOB (apolipoprotein B)
- APOC3 (apolipoprotein C3)
- APOE (apolipoprotein E)
- CD36 (CD36 molecule (CD36 blood group))
- CEL (carboxyl ester lipase)
- CES1 (carboxylesterase 1)
- CETP (cholesteryl ester transfer protein)
- CPT1A (carnitine palmitoyltransferase 1A)
- CPT1B (carnitine palmitoyltransferase 1B)
- CPT2 (carnitine palmitoyltransferase 2)
- DGAT1 (diacylglycerol O-acyltransferase 1)
- DGAT2 (diacylglycerol O-acyltransferase 2)
- LIPA (lipase A, lysosomal acid type)
- LIPC (lipase C, hepatic type)
- LIPE (lipase E, hormone sensitive type)
- LIPF (lipase F, gastric type)
- LIPG (lipase G, endothelial type)
- LPL (lipoprotein lipase)
- MGLL (monoglyceride lipase)
- MOGAT1 (monoacylglycerol O-acyltransferase 1)
- MOGAT2 (monoacylglycerol O-acyltransferase 2)
- MOGAT3 (monoacylglycerol O-acyltransferase 3)
- MTTP (microsomal triglyceride transfer protein)
- P4HB (prolyl 4-hydroxylase subunit beta)
- PLB1 (phospholipase B1)
- PNLIP (pancreatic lipase)
- PNLIPRP1 (pancreatic lipase related protein 1)
- PNLIPRP2 (pancreatic lipase related protein 2 (gene/pseudogene))
- PNPLA3 (patatin like domain 3, 1-acylglycerol-3-phosphate O-acyltransferase)
- PNPLA4 (patatin like domain 4, phospholipase and triacylglycerol lipase)
- SLC27A1 (solute carrier family 27 member 1)
